Organism: Saccharomyces cerevisiae S288C
Source: Gene Ontology annotations
Aspect: biological process
Evidence codes: IMP mutant phenotype

Genes annotated directly (1):
- SRL4 (Srl4p): involved in, IMP PMID:18337697

Further genes annotated to more specific terms (5):
- CDC21 (thymidylate synthase)
- CDC8 (bifunctional thymidylate/uridylate kinase)
- DUT1 (bifunctional dITP/dUTP diphosphatase)
- HAM1 (nucleoside triphosphate pyrophosphohydrolase HAM1)
- RAD53 (serine/threonine/tyrosine protein kinase RAD53)

GO term: deoxyribonucleoside triphosphate metabolic process
The chemical reactions and pathways involving a deoxyribonucleoside triphosphate, a compound consisting of a nucleobase linked to a deoxyribose sugar esterified with triphosphate on the sugar.
Identifier: GO:0009200
Synonyms: deoxyribonucleoside triphosphate metabolism
Parent terms: is a 2'-deoxyribonucleotide metabolic process
Child terms with annotated genes: deoxyribonucleoside triphosphate biosynthetic process (3); deoxyribonucleoside triphosphate catabolic process (2); dTTP metabolic process (2); dUTP metabolic process (1)
